Organism: Danio rerio
Source: Gene Ontology annotations
Aspect: biological process
Evidence codes: IBA biological aspect of ancestor; ISS sequence or structural similarity

Genes annotated directly (2):
- lrch1 (leucine-rich repeats and calponin homology (CH) domain containing 1): involved in, IBA
- ripor2 (RHO family interacting cell polarization regulator 2): involved in, ISS

GO term: negative regulation of T cell migration
Any process that stops, prevents or reduces the frequency, rate or extent of T cell migration.
Identifier: GO:2000405
Synonyms: negative regulation of T lymphocyte migration; negative regulation of T-cell migration; negative regulation of T-lymphocyte migration
Parent terms: is a negative regulation of lymphocyte migration; is a regulation of T cell migration
Regulates: negatively regulates T cell migration
